Organism: Gallus gallus
Source: Gene Ontology annotations
Aspect: biological process
Evidence codes: IBA biological aspect of ancestor; IEA electronic annotation; ISS sequence or structural similarity

Genes annotated directly (6):
- EGFR: involved in, ISS
- GAREM1 (GRB2 associated regulator of MAPK1 subtype 1): involved in, IBA; IEA
- MED1 (mediator complex subunit 1): involved in, ISS; IEA
- PDE8A (phosphodiesterase 8A): involved in, IBA; IEA
- PTPN11 (protein tyrosine phosphatase non-receptor type 11): involved in, ISS
- VIL1 (villin 1): involved in, IEA; ISS

Genes annotated directly: involved in, IEA (13):
- BAG4 (BAG cochaperone 4)
- BLOC1S6 (biogenesis of lysosomal organelles complex 1 subunit 6)
- DUSP22 (dual specificity phosphatase 22)
- DUSP3 (dual specificity phosphatase 3)
- EEF1A1 (eukaryotic translation elongation factor 1 alpha 1)
- ERBB2 (erb-b2 receptor tyrosine kinase 2)
- INPP5K (inositol polyphosphate-5-phosphatase K)
- PLCG1 (phospholipase C gamma 1)
- PTPN12 (protein tyrosine phosphatase, non-receptor type 12)
- SOX9 (SRY-box 9)
- SYAP1 (synapse associated protein 1)
- ZFP36L2 (ZFP36 like 2 zinc finger CCCH-type)
- ZPR1 (ZPR1 zinc finger)

GO term: cellular response to epidermal growth factor stimulus
Any process that results in a change in state or activity of a cell (in terms of movement, secretion, enzyme production, gene expression, etc.) as a result of an epidermal growth factor stimulus.
Identifier: GO:0071364
Synonyms: cellular response to EGF stimulus
Parent terms: is a response to epidermal growth factor; is a cellular response to growth factor stimulus
